Gene list: cilium movement (GO:0003341)
Species: Danio rerio
Database: FishEnrichr library GO Biological Process 2018
Set type: genes annotated to a Gene Ontology biological process

Genes (48):
afg1lb, aftphb, ak9, arhgef11, arhgef18b, bbs1, ccdc39, ccdc40, ccsapb, cfap206, cfap53, dnaaf11, dnaaf19, dnaaf3, dnaaf4, dnah3, dnah7, dnah9l, dnai1.1, dnai2a, dnai2b, dnai4, foxj1a, glis2b, hs3st3l,
ift57, ift88, kcnip1a, LOC101885127, lrrc61, ocrl, odad1, odad3, rsph9, ruvbl2, si:cabz01080295, si:dkey-208b23, spa17, tekt1, tekt2, tekt3, tekt4, tmc5, tmem67, tp53bp2b, ttll3, ttll6, zbbx
